Set: HP_BULBAR_PALSY
Species: Homo sapiens
Database: MSigDB 2026.2.Hs, Human Phenotype Ontology
Description: Bulbar palsy. Bulbar weakness (or bulbar palsy) refers to bilateral impairment of function of the lower cranial nerves IX, X, XI and XII, which occurs due to lower motor neuron lesion either at nuclear or fascicular level in the medulla or from bilateral lesions of the lower cranial nerves outside the brain-stem. Bulbar weakness is often associated with difficulty in chewing, weakness of the facial muscles, dysarthria, palatal weakness and regurgitation of fluids, dysphagia, and dysphonia. [https://orcid.org/0000-0002-0736-9199]
Exact source: HP:0001283

Members (37):
ABCD1 ACTA1 AR ARSA ATXN1 BICD2 CHAT CHCHD10 CHRNA1 CHRNE COL13A1 DES DNAJB6 DOK7 FUS GIPC1 GSN HK1 HMGCS1 LMOD3 MATR3 MTRFR NEB PET100 PLAA
RTN2 SLC25A1 SLC52A2 SLC52A3 SLC5A7 SQSTM1 TARDBP TBK1 TIA1 TPM3 TRPM7 VCP
